Organism: Caenorhabditis elegans
Source: Gene Ontology annotations
Aspect: cellular component
Evidence codes: IBA biological aspect of ancestor; IDA direct assay

Genes annotated directly (5):
- syd-1 (Rho GTPase-activating protein syd-1): is active in, IBA
- dat-1 (Sodium-dependent dopamine transporter): located in, IDA (part of dopaminergic neuron) PMID:31083672
- pde-2 (putative 3',5'-cyclic phosphodiesterase pde-2): is active in, IBA
- syg-1 (Ig-like domain-containing protein;Synaptogenesis protein syg-1): located in, IDA PMID:24485456
- syg-2 (Nephrin;Synaptogenesis protein syg-2): located in, IDA PMID:24485456

Complexes and other annotated entities (1):
- syg-1-syg-2 cell adhesion complex: located in, IDA PMID:24485456

Further genes annotated to more specific terms (80):
glr-6, acr-16, unc-13, glc-2, acc-4, bam-2, dlg-1, lgc-50, lgc-22, egl-36, nrx-1, mgl-2, wsp-1, acr-15, lgc-27, sol-1, lev-1, lgc-38, unc-122, acr-3, lgc-46, rpm-1, lev-8, lin-46, dop-4,
glr-4, nab-1, acr-6, glr-1, glr-5, shw-3, unc-2, acr-14, nmr-2, acr-8, unc-63, F41H10.4, stg-1, acr-9, acr-19, lgc-36, acr-21, glr-2, unc-38, moc-1, acr-7, asic-1, lin-7, acr-25, sphk-1,
apa-2, lgc-21, acr-11, glc-1, gab-1, flwr-1, shn-1, gar-1, acr-10, glr-3, deg-3, dop-3, F35H10.10, unc-11, eat-2, VM106R.1, unc-29, snf-6, casy-1, lgc-57, acr-2, lgc-4, rbg-2, unc-10, snn-1,
acr-24, lgc-20, slo-1, acr-5, shw-1

GO term: synaptic membrane
A specialized area of membrane on either the presynaptic or the postsynaptic side of a synapse, the junction between a nerve fiber of one neuron and another neuron or muscle fiber or glial cell.
Identifier: GO:0097060
Parent terms: is a plasma membrane region; part of synapse
Child terms with annotated genes: presynaptic periactive zone (6); presynaptic membrane (23); postsynaptic membrane (63); presynaptic active zone membrane (2); presynaptic endocytic zone membrane (1); extrinsic component of synaptic membrane (1); postsynaptic specialization membrane (13)
